Compound: 9H-beta-carboline-3-carboxylic acid
Species: Homo sapiens
Database: DSigDB
Evidence: ChEMBL activity

Targets (2):
- BAZ2B (bromodomain adjacent to zinc finger domain 2B): Potency 3981.1 nM
- KDM4A (lysine demethylase 4A): Potency 7079.5 nM
